# CK syndrome

Organism: Homo sapiens
Source: GenCC gene-disease validity submissions

Genes (1):
- NSDHL (NAD(P) dependent 3-beta-hydroxysteroid dehydrogenase NSDHL): moderate (x-linked, ClinGen) PMID:19377476 PMID:21129721; strong (x-linked, Labcorp Genetics (formerly Invitae)) PMID:21129721; supportive (x-linked, Orphanet) PMID:21129721 PMID:21290788; definitive (x-linked, G2P) PMID:19377476 PMID:19842190

Identifier: MONDO:0010441
